Organism: Homo sapiens
Source: Harmonizome dataset DisGeNET Gene-Disease Associations
Set type: disease
Association: gene-disease associations curated from genetic association studies
Measurement: genetic association by data aggregation from genome-wide association and other genetic association studies

Genes (25):
- CTLA4 (cytotoxic T-lymphocyte associated protein 4)
- DSG3 (desmoglein 3)
- CIITA (class II major histocompatibility complex transactivator)
- PTPN22 (protein tyrosine phosphatase non-receptor type 22)
- TNF (tumor necrosis factor)
- IL6 (interleukin 6)
- BAX (BCL2 associated X, apoptosis regulator)
- HLA-A (major histocompatibility complex, class I, A)
- HLA-DRB1 (major histocompatibility complex, class II, DR beta 1)
- UBE2S (ubiquitin conjugating enzyme E2 S)
- AP4B1 (adaptor related protein complex 4 subunit beta 1)
- DSPP (dentin sialophosphoprotein)
- HLA-C (major histocompatibility complex, class I, C)
- MYZAP (myocardial zonula adherens protein)
- CR1 (complement C3b/C4b receptor 1 (Knops blood group))
- RBM45 (RNA binding motif protein 45)
- LTA (lymphotoxin alpha)
- UBE2K (ubiquitin conjugating enzyme E2 K)
- RSBN1 (round spermatid basic protein 1)
- TNFRSF25 (TNF receptor superfamily member 25)
- TP53 (tumor protein p53)
- HSPE1 (heat shock protein family E (Hsp10) member 1)
- FOXP3 (forkhead box P3)
- CDC34 (cell division cycle 34, ubiquitin conjugating enzyme)
- DSG1 (desmoglein 1)

Gene list: Pemphigus And Fogo Selvagem
Link: https://www.disgenet.org/browser/0/1/0/C0263314
